Organism: Mus musculus
Source: SMPDB, Enrichment Map gene sets
Note: members projected from human orthologs

Genes (6):
Gngt1, Htr7, Ppp1ca, Creb1, Prkacb, Gnb1

Pathway: Excitatory Neural Signalling Through 5-HTR 7 and Serotonin
Identifier: SMP0000311
